Gene list: MAB21L1
Species: Homo sapiens
Database: Enrichr library BioPlex 2017
Set type: proteins that physically interact with the named protein or belong to its complex
Resource: http://bioplex.hms.harvard.edu/

Genes (10):
- AMY1C (amylase alpha 1C)
- EDRF1 (erythroid differentiation regulatory factor 1)
- FAM222A (family with sequence similarity 222 member A)
- LMX1B (LIM homeobox transcription factor 1 beta)
- MEIS1 (Meis homeobox 1)
- MEIS2 (Meis homeobox 2)
- PBX1 (PBX homeobox 1)
- PBX2 (PBX homeobox 2)
- PBX3 (PBX homeobox 3)
- UBAC1 (UBA domain containing 1)
